Organism: Drosophila melanogaster
Source: Gene Ontology annotations
Aspect: molecular function
Evidence codes: IDA direct assay; IEA electronic annotation

Genes annotated directly (1):
- PGRP-SA (Peptidoglycan recognition protein SA): enables, IDA PMID:15361936; IEA

GO term: muramoyltetrapeptide carboxypeptidase activity
GlcNAc-MurNAc-L-alanyl-gamma-D-glutamyl-meso-diaminopimelyl-D-alanine + H2O = GlcNAc-MurNAc-L-alanyl-gamma-D-glutamyl-meso-diaminopimelate + D-alanine.
Identifier: GO:0106415
Parent terms: is a carboxypeptidase activity
